focal segmental glomerulosclerosis 1
Mus musculus, Rat Genome Database disease ontology annotations

A focal segmental glomerulosclerosis that has material basis in an autosomal dominant mutation of the ACTN4 gene on chromosome 19q13.2.

Identifier: DOID:0111128
Synonyms: focal sclerosis with hyalinosis; FSGS1
Parent terms: is a autosomal dominant disease; is a focal segmental glomerulosclerosis
Evidence codes: IAGP association of genotype and phenotype; ISO sequence orthology

Genes annotated directly (29):
- Lmx1b (LIM homeobox transcription factor 1 beta): ISO from ClinVar PMID:25741868
- Inf2 (inverted formin, FH2 and WH2 domain containing): ISO from ClinVar PMID:21866090
- Eya1 (EYA transcriptional coactivator and phosphatase 1): ISO from ClinVar PMID:10991693
- Itgb4 (integrin beta 4): ISO from ClinVar PMID:25741868
- Crb2 (crumbs family member 2): ISO from ClinVar PMID:25741868
- Coq2 (coenzyme Q2 4-hydroxybenzoate polyprenyltransferase): ISO from ClinVar PMID:25741868
- Rpgrip1l (Rpgrip1-like): ISO from ClinVar PMID:19430481
- Myh9 (myosin, heavy polypeptide 9, non-muscle): ISO from ClinVar PMID:19557653
- Col4a4 (collagen, type IV, alpha 4): ISO from ClinVar PMID:17396119
- Smarcal1 (SNF2 related chromatin remodeling ATPase like 1): ISO from ClinVar PMID:11799392
- C3 (complement component 3): ISO from ClinVar PMID:17634448
- mt-Tl1 (tRNA leucine 1, mitochondrial): ISO from ClinVar PMID:10799437
- Scarb2 (scavenger receptor class B, member 2): ISO from ClinVar PMID:25088547
- Cfi (complement component factor i): ISO from ClinVar PMID:18825487
- Cd2ap (CD2-associated protein): ISO from ClinVar PMID:25741868
- Wt1 (WT1 transcription factor): ISO from ClinVar PMID:10571943
- Cfb (complement factor B): ISO from ClinVar PMID:25741868
- Nphp4 (nephronophthisis 4 (juvenile) homolog (human)): ISO from ClinVar PMID:25741868
- Nup107 (nucleoporin 107): ISO from ClinVar
- Ace (angiotensin I converting enzyme): treatment, ISO PMID:8505110
- Lamb2 (laminin, beta 2): ISO from ClinVar PMID:20556798
- Plce1 (phospholipase C, epsilon 1): ISO from ClinVar PMID:18975016
- Col4a5 (collagen, type IV, alpha 5): ISO from ClinVar PMID:10561141
- Actn4 (actinin alpha 4): IAGP from MouseDO; ISO from OMIM; ISO from ClinVar PMID:10700177
- Nphp1 (nephronophthisis 1 (juvenile) homolog (human)): ISO from ClinVar PMID:25741868
- Arhgap24 (Rho GTPase activating protein 24): ISO from ClinVar
- Cubn (cubilin): ISO from ClinVar PMID:25741868
- Nphs2 (nephrosis 2, podocin): ISO from ClinVar PMID:14978175
- Pmm2 (phosphomannomutase 2): ISO from ClinVar PMID:10386614
